Organism: Homo sapiens
Source: Rat Genome Database disease ontology annotations
Evidence codes: IAGP association of genotype and phenotype

Genes annotated directly (1):
- NDUFB10 (NADH:ubiquinone oxidoreductase subunit B10): IAGP from OMIM; IAGP from ClinVar PMID:28492532

Disease: nuclear type mitochondrial complex I deficiency 35
A nuclear type mitochondrial complex I deficiency that has material basis in homozygous or compound heterozygous mutation in the NDUFB10 gene on chromosome 16p13.3.
Identifier: DOID:0112139
Synonyms: MC1DN35; MITOCHONDRIAL COMPLEX 1 DEFICIENCY, NUCLEAR TYPE 35; NDUFB10-related condition
Parent terms: is a autosomal recessive disease; is a nuclear type mitochondrial complex I deficiency
